# response to peptidoglycan

Organism: Homo sapiens
Source: miEAA, miRPathDB GO Biological process mature

microRNAs (1):
- hsa-miR-223-3p
